Organism: Arabidopsis thaliana
Source: Gene Ontology annotations
Aspect: biological process
Evidence codes: IBA biological aspect of ancestor; IDA direct assay; IEA electronic annotation

Genes annotated directly (4):
- PAP2: acts upstream of or within, IDA PMID:26304849
- AT3G11070 (Outer membrane OMP85 family protein): involved in, IBA
- AT5G05520 (Outer membrane OMP85 family protein): involved in, IBA
- AT2G19080 (metaxin-like protein): involved in, IBA

Genes annotated directly: involved in, IEA (4):
TOM20-3, TOM20-2, TOM20-4, TOM20-1

GO term: protein insertion into mitochondrial outer membrane
The process comprising the insertion of proteins from outside the organelle into the mitochondrial outer membrane, mediated by large outer membrane translocase complexes.
Identifier: GO:0045040
Synonyms: mitochondrial outer membrane protein import; protein import into mitochondrial outer membrane; protein transport into mitochondrial outer membrane
Parent terms: is a outer mitochondrial membrane organization; is a protein insertion into mitochondrial membrane
